Organism: Mus musculus
Source: Mouse Genome Informatics, Mammalian Phenotype annotations of single-gene genotypes

Genes whose perturbation gives this phenotype (7):
- Bey (bulgy-eye): Bey/Bey<+> PMID:9626498
- Dusp6 (dual specificity phosphatase 6): Dusp6<tm1Sms>/Dusp6<tm1Sms> PMID:17164422; Dusp6<tm1Sms>/Dusp6<+> PMID:17164422
- Fgf9 (fibroblast growth factor 9): Fgf9<Eks>/Fgf9<Eks> PMID:12140681
- Fgfr1 (fibroblast growth factor receptor 1): Fgfr1<tm2.1Cxd>/Fgfr1<+> PMID:10942429
- Fgfr2 (fibroblast growth factor receptor 2): Fgfr2<tm2.3Dsn>/Fgfr2<+> PMID:11274405; Fgfr2<tm4Lni>/Fgfr2<+> PMID:15316116; Fgfr2<tm1Schl>/Fgfr2<+> PMID:17132737; 5 more
- Tgfbr1 (transforming growth factor, beta receptor I): Tgfbr1<tm1.1Hcd>/Tgfbr1<+> PMID:24355923
- Twist1 (twist basic helix-loop-helix transcription factor 1): Twist1<tm1Bhr>/Twist1<+> PMID:12221714; Twist1<Ska10>/Twist1<+> PMID:15030764

Phenotype: premature coronal suture closure
early closure of the coronal suture of the skull
Identifier: MP:0030350
Synonyms: coronal craniosynostosis; coronal suture craniosynostosis; coronal suture synostosis; early fusion of coronal sutures; frontoparietal craniosynostosis; frontoparietal suture craniosynostosis
Parent terms: is a premature cranial suture closure
